Organism: Mus musculus
Source: MSigDB 2026.2.Mm, tumour phenotype ontology

Members (33):
Trp63 Xpa Tsc2 Scrib Klf14 Btg3 Tnk1 Lzts1 Usp44 Ssbp2 Ppp2r1a Smad9 Dnai7 Nudt1 Fen1 Tpx2 Nkx2-9 Slc33a1 Cep57 Dclre1a Rassf1 Tbrg1 Kras Gprc5a Xpc
Trp53 Cdkn2c F3 Cbx7 Ogg1 Braf Becn1 Trp73

Gene list: MPT_ABNORMAL_LUNG_ADENOMA_INCIDENCE
an anomaly in the expected number of a benign epithelial neoplasm with a glandular organization arising in the lung, occurring in a specific population in a given time period
Exact source: MP:0020190
